# Thymic Plasmacytoid Dendritic cell - Thoracic Thymus

Organism: Homo sapiens
Source: Enrichr library HuBMAP ASCTplusB augmented 2022
Set type: marker genes of a cell type
Resource: https://hubmapconsortium.github.io/ccf-asct-reporter/

Genes (108):
- ADAM28 (ADAM metallopeptidase domain 28)
- ALOX5 (arachidonate 5-lipoxygenase)
- APOBEC3G (apolipoprotein B mRNA editing enzyme catalytic subunit 3G)
- APOL3 (apolipoprotein L3)
- BANK1 (B cell scaffold protein with ankyrin repeats 1)
- BLNK (B cell linker)
- BST2 (bone marrow stromal cell antigen 2)
- BTK (Bruton tyrosine kinase)
- BTN2A2 (butyrophilin subfamily 2 member A2)
- BTN3A3 (butyrophilin subfamily 3 member A3)
- C1orf162 (chromosome 1 open reading frame 162)
- CCDC50 (coiled-coil domain containing 50)
- CCDC97 (coiled-coil domain containing 97)
- CD19 (CD19 molecule)
- CD22 (CD22 molecule)
- CD55 (CD55 molecule (Cromer blood group))
- CD79B (CD79b molecule)
- CDK14 (cyclin dependent kinase 14)
- CERS4 (ceramide synthase 4)
- CIITA (class II major histocompatibility complex transactivator)
- CLEC17A (C-type lectin domain containing 17A)
- CSF2RB (colony stimulating factor 2 receptor subunit beta)
- CTSS (cathepsin S)
- CYBB (cytochrome b-245 beta chain)
- DHX58 (DExH-box helicase 58)
- DOK3 (docking protein 3)
- EVI2B (ecotropic viral integration site 2B)
- FCGR2B (Fc gamma receptor IIb)
- FGD2 (FYVE, RhoGEF and PH domain containing 2)
- FXYD5 (FXYD domain containing ion transport regulator 5)
- GBGT1 (globoside alpha-1,3-N-acetylgalactosaminyltransferase 1 (FORS blood group))
- GZMB (granzyme B)
- HLA-DMA (major histocompatibility complex, class II, DM alpha)
- HLA-DMB (major histocompatibility complex, class II, DM beta)
- HLA-DOB (major histocompatibility complex, class II, DO beta)
- HLA-DPA1 (major histocompatibility complex, class II, DP alpha 1)
- HLA-DPB1 (major histocompatibility complex, class II, DP beta 1)
- HLA-DQB1 (major histocompatibility complex, class II, DQ beta 1)
- HLA-DRA (major histocompatibility complex, class II, DR alpha)
- HLA-DRB1 (major histocompatibility complex, class II, DR beta 1)
- HLA-DRB3 (major histocompatibility complex, class II, DR beta 3)
- HLA-E (major histocompatibility complex, class I, E)
- HSH2D (hematopoietic SH2 domain containing)
- HVCN1 (hydrogen voltage gated channel 1)
- ICAM3 (intercellular adhesion molecule 3)
- IFI30 (IFI30 lysosomal thiol reductase)
- IFI44 (interferon induced protein 44)
- IFI44L (interferon induced protein 44 like)
- IFIT1 (interferon induced protein with tetratricopeptide repeats 1)
- IGHV1-18 (immunoglobulin heavy variable 1-18)
- IGHV3-15 (immunoglobulin heavy variable 3-15)
- IGHV3-23 (immunoglobulin heavy variable 3-23)
- IGHV3-30 (immunoglobulin heavy variable 3-30)
- IGHV3-7 (immunoglobulin heavy variable 3-7)
- IGHV4-39 (immunoglobulin heavy variable 4-39)
- IGHV4-59 (immunoglobulin heavy variable 4-59)
- IGHV5-51 (immunoglobulin heavy variable 5-51)
- IGKC (immunoglobulin kappa constant)
- IGLV1-51 (immunoglobulin lambda variable 1-51)
- IL13RA1 (interleukin 13 receptor subunit alpha 1)
- IL27RA (interleukin 27 receptor subunit alpha)
- IL3RA (interleukin 3 receptor subunit alpha)
- IRF7 (interferon regulatory factor 7)
- IRF8 (interferon regulatory factor 8)
- JCHAIN (joining chain of multimeric IgA and IgM)
- LILRA4 (leukocyte immunoglobulin like receptor A4)
- LITAF (lipopolysaccharide induced TNF factor)
- LRRK2 (leucine rich repeat kinase 2)
- LSP1 (lymphocyte specific protein 1)
- LYL1 (LYL1 basic helix-loop-helix family member)
- LYN (LYN proto-oncogene, Src family tyrosine kinase)
- MAN2B1 (mannosidase alpha class 2B member 1)
- MEF2C (myocyte enhancer factor 2C)
- MEI1 (meiotic double-stranded break formation protein 1)
- MILR1 (mast cell immunoglobulin like receptor 1)
- MOB3B (MOB kinase activator 3B)
- MS4A1 (membrane spanning 4-domains A1)
- MS4A7 (membrane spanning 4-domains A7)
- NAPSB (napsin B aspartic peptidase (pseudogene))
- NCF2 (neutrophil cytosolic factor 2)
- OAS2 (2'-5'-oligoadenylate synthetase 2)
- PIK3AP1 (phosphoinositide-3-kinase adaptor protein 1)
- PLAC8 (placenta associated 8)
- PLD4 (phospholipase D family member 4)
- PLEK (pleckstrin)
- PSMB9 (proteasome 20S subunit beta 9)
- PTGS1 (prostaglandin-endoperoxide synthase 1)
- SLC12A3 (solute carrier family 12 member 3)
- SLCO5A1 (solute carrier organic anion transporter family member 5A1)
- SPI1 (Spi-1 proto-oncogene)
- SPIB (Spi-B transcription factor)
- ST6GAL1 (ST6 beta-galactoside alpha-2,6-sialyltransferase 1)
- STK17A (serine/threonine kinase 17a)
- TAP2 (transporter 2, ATP binding cassette subfamily B member)
- TCF4 (transcription factor 4)
- TCL1A (TCL1 family AKT coactivator A)
- THEMIS2 (thymocyte selection associated family member 2)
- TLR10 (toll like receptor 10)
- TLR6 (toll like receptor 6)
- TMEM140 (transmembrane protein 140)
- TNFRSF14 (TNF receptor superfamily member 14)
- TNFSF10 (TNF superfamily member 10)
- TRIM22 (tripartite motif containing 22)
- UGCG (UDP-glucose ceramide glucosyltransferase)
- USP18 (ubiquitin specific peptidase 18)
- VSIR (V-set immunoregulatory receptor)
- WDFY4 (WDFY family member 4)
- ZNF860 (zinc finger protein 860)
